# Dysphonia

Organism: Homo sapiens
Source: Rat Genome Database disease ontology annotations
Evidence codes: IAGP association of genotype and phenotype

Difficulty and/or pain in PHONATION or speaking.

Genes annotated directly (6):
- MYH7 (myosin heavy chain 7): IAGP from ClinVar PMID:20474083
- CACNA1A (calcium voltage-gated channel subunit alpha1 A): IAGP from ClinVar PMID:25741868
- IRF2BPL (interferon regulatory factor 2 binding protein like): IAGP from ClinVar PMID:25741868
- TWNK (twinkle mtDNA helicase): IAGP from ClinVar PMID:11431692
- ALS2 (alsin Rho guanine nucleotide exchange factor ALS2): IAGP from ClinVar
- NEB (nebulin): IAGP from ClinVar PMID:24033266

Identifier: DOID:9006178
Synonyms: Hyperkinetic Dysphonia; Neurologic Adducter Spastic Dysphonia; Organic Tremor Dysphonia; Phonation Disorder; Phonation Disorders; Spastic Dysphonia
Parent terms: is a Voice Disorders
